Organism: Homo sapiens
Source: ChEA3, Enrichr query co-occurrence library
Content: the 300 genes that most often appear with the factor in gene lists submitted for enrichment analysis

Co-occurring genes (299):
CDX2, BHLHE40, TINAGL1, NCOA3, ELF3, PTP4A3, LEF1, CLDN3, KLF4, EGR1, FOS, KLF5, VSIG2, HNF4A, GATA4, GATA6, KRT19, HOOK2, PPP1R1B, DDR2, TBXT, CD74, DLEC1, TBX3, GBX2,
MYB, KRT8, AURKB, CELSR1, PRDM1, SLC6A7, FZR1, MSX2, KHSRP, LGALS3, CLDN4, HOXA5, GATA2, FXYD3, GATA3, FOXA1, SP5, MSX1, HOXA9, FOXA2, KRT18, TMPRSS2, ID3, APOE, BMP4,
ATP1B1, CXCL10, EPCAM, MEIS2, S100G, ASCL2, CSTB, PRNP, HNF1B, EVX1, JUNB, IHH, CCND2, CLDN7, REXO2, SLC44A4, HOXB13, DSP, NR4A1, CDKN1A, CALML4, ATF3, LMX1B, HOOK1, HNF1A,
TSPAN8, SOX2, JUN, SPINK1, CACNA1A, CEBPA, SOX9, IRF8, PAX8, NR5A2, CDC50B, MRTFA, ABCB1, CXXC1, FGFBP1, C1QTNF1, PITX2, PPARG, LGALS4, HAND1, THBS1, SLC6A2, ETV4, EFNA2, GPA33,
ANPEP, WFDC2, ST14, PITX1, PDGFRB, SNAI1, EOMES, MYC, IGFBP2, FN1, VIL1, PAX5, SGK3, FCGBP, TFF3, ALX4, TCEA3, CHEK2, HOXA1, F2RL1, IGF2, FOXC2, SOAT2, LAD1, MELTF,
CA4, MAFB, CXCL12, HOXB3, PRKCSH, CA2, FOXF2, PLPPR3, KRT7, COL18A1, OTX2, SOCS3, INSM1, HSPB1, ALDH1A2, CNRIP1, PXDN, KLF2, GIPC2, PRSS8, HOXB5, RUNX1, CCN2, DNPEP, ID1,
ANK1, EPAS1, NOTUM, GDF15, BTG2, NPPC, CDKN2B, HOXB9, TGFBI, AXIN2, BCL6, PPP1R14D, TBX15, MYH7B, GPX2, FOXC1, VDR, CCND1, COL1A1, TFAP2C, CREB3L1, SLC5A1, SMIM29, CPNE1, CDHR5,
HOXA7, CCN1, DUSP12, TAGLN, PGF, HLX, SPINT1, ALPL, KIT, POU2F3, DDC, ABCD1, BCL3, HMGCS2, FGFR2, ISL1, NR5A1, HOXA3, NR2F2, COL13A1, ATP2A3, EPHB3, NEURL1, TCF7L2, TFAP2A,
COLEC11, CD9, SPINT2, MUC13, GATD3, VIM, COL4A2, ZBTB16, TFCP2L1, BMP7, MYL9, SGK1, ONECUT2, GLI2, PROX1, ETS2, POU5F1, RAB25, HOXB7, TWIST1, GADD45G, CDO1, PAX6, FOXA3, UPP1,
PRRX2, DLX2, SELENBP1, LPAR1, RORA, EPS8L3, NLRP6, PDGFRA, HOPX, EGR2, DLX3, FOXQ1, PAX3, CDH17, GFI1, DES, AGR2, LRIG1, SOX17, ZFHX3, FOXB1, BMP2, TGM2, MLXIPL, IFITM3,
HOXC6, DLL1, PAEP, SERPINE1, S100A6, PRDM16, HOXA10, ATOH1, USH1C, HHAT, IRF7, HESX1, LHX2, EFNA1, TXNIP, PROM1, MEIS1, IRF1, LGALSL, COL5A1, HOXD9, HOXA2, LUM, NDRG1, IGFBP5,
PIGR, PKN1, FAM3D, CAMK2A, PRDM14, IRF6, MECOM, TSPAN1, NUPR1, SFRP1, MT2A, APOA1, CKB, ZIC2, CADPS2, HSD17B2, ZIC3, AKAP12, DUSP6, PTGS2, AQP3, FOSL2, DDIT4, SOCS2

Transcription factor: CDX1 (caudal type homeobox 1)
